Organism: Candida parapsilosis CDC317
Source: Gene Ontology annotations
Aspect: biological process
Evidence codes: IEA electronic annotation

Genes annotated directly (1):
- ERG7 (lanosterol synthase): acts upstream of or within, IEA

GO term: triterpenoid biosynthetic process
The chemical reactions and pathways resulting in the formation of triterpenoid compounds, terpenoids with six isoprene units.
Identifier: GO:0016104
Synonyms: triterpenoid anabolism; triterpenoid biosynthesis; triterpenoid formation; triterpenoid synthesis
Parent terms: is a triterpenoid metabolic process; is a terpenoid biosynthetic process
